# negative regulation of vascular endothelial growth factor receptor signaling pathway

Organism: Canis lupus familiaris
Source: Gene Ontology annotations
Aspect: biological process
Evidence codes: IEA electronic annotation

Any process that stops, prevents, or reduces the frequency, rate or extent of vascular endothelial growth factor receptor signaling pathway activity.

Genes annotated directly: involved in, IEA (8):
MMRN1, PTPN1, MMRN2, HGS, CADM4, EMILIN1, DAB2IP, NEDD4

Identifier: GO:0030948
Synonyms: down regulation of vascular endothelial growth factor receptor signaling pathway; down-regulation of vascular endothelial growth factor receptor signaling pathway; downregulation of vascular endothelial growth factor receptor signaling pathway; negative regulation of vascular endothelial growth factor receptor signalling pathway; negative regulation of VEGF receptor signaling pathway; negative regulation of VEGF receptor signalling pathway
Parent terms: is a negative regulation of signal transduction; is a regulation of vascular endothelial growth factor receptor signaling pathway; is a negative regulation of cellular response to growth factor stimulus
Regulates: negatively regulates vascular endothelial growth factor receptor signaling pathway
